# cell growth involved in cardiac muscle cell development

Organism: Homo sapiens
Source: miEAA, miRPathDB GO Biological process mature

microRNAs (1):
hsa-miR-199a-3p
